Set: caffeic acid phenethyl ester
Species: Homo sapiens
Database: Harmonizome dataset CTD Gene-Chemical Interactions
Link: http://ctdbase.org/detail.go?type=chem&acc=C055494
Set type: chemical
Association: gene-chemical associations by manual literature curation
Measurement: association by literature curation

Genes (65):
ABCC1, ADA, RPS6KA2, HMOX1, NFKB2, CDKN1A, CDK1, RELA, AIMP1, RETN, XIAP, LEP, CTNNB1, MMP9, AHR, CYP1A2, CDKN1B, CASP3, CYP2E1, RHOB, CEBPE, BIRC3, IL1B, CDK2, CAT,
CCND1, CCNE1, CCNB1, TNF, GFAP, S100B, STAT3, FAS, RARA, MPO, MMP2, BIRC2, TP53, COL18A1, TYR, OLR1, IFNG, CASP1, NGF, PTK2, PLA2G2A, ALPL, CASP8, NOS2, CYCS,
GJB1, ITGAM, GSTP1, RB1, GCLC, NFKBIA, VCAM1, NFKB1, NFE2L2, BCAR1, CDKN2A, NGFR, NOX4, CD14, EDN1
